# sulfate adenylyltransferase (ATP) activity

Organism: Schizosaccharomyces pombe
Source: Gene Ontology annotations
Aspect: molecular function
Evidence codes: IEA electronic annotation; IMP mutant phenotype

Catalysis of the reaction: sulfate + ATP + H+ = adenosine 5'-phosphosulfate + diphosphate.

Genes annotated directly (1):
- sua1 (sulfate adenylyltransferase): enables, IMP PMID:14723223; IMP PMID:18388974; IEA

Identifier: GO:0004781
Synonyms: ATP:sulfate adenylyltransferase activity; sulphate adenylyltransferase (ATP) activity
Parent terms: is a sulfate adenylyltransferase activity
